PMC10845928__F3
Homo sapiens, Harmonizome dataset PFOCR Pathway Figure Associations 2024

Mechanisms underlying radio-resistance in CSCs (Pathway Figure Optical Character Recognition, )

Study: PMC10845928
Link: https://pfocr.wikipathways.org/figures/PMC10845928__F3.html
Set type: pathway
Association: protein-pathway associations extracted from figures in published literature
Measurement: association by literature curation

Genes (9):
ATG14, ATM, ATR, CCND2, CDC25A, CDK2, EXO1, RAD51, STAT3
